Gene set: Number of days/week walked 10+ minutes 864
Species: Homo sapiens
Database: Enrichr library UK Biobank GWAS v1
Set type: genes mapped to variants associated with a trait
Resource: https://www.ukbiobank.ac.uk/tag/gwas/

Genes (15):
- MEF2C (myocyte enhancer factor 2C)
- STK32B (serine/threonine kinase 32B)
- TCF4 (transcription factor 4)
- RIMS1 (regulating synaptic membrane exocytosis 1)
- RPS6KA5 (ribosomal protein S6 kinase A5)
- NUP210L (nucleoporin 210 like)
- PLCL1 (phospholipase C like 1 (inactive))
- BCL11A (BCL11 transcription factor A)
- POU3F2 (POU class 3 homeobox 2)
- TSLIG1 (tRNA splicing ligase complex subunit 1)
- CADM2 (cell adhesion molecule 2)
- YTHDF3 (YTH N6-methyladenosine RNA binding protein F3)
- ADCY2 (adenylate cyclase 2)
- FCHO1 (FCH and mu domain containing endocytic adaptor 1)
- SYT16 (synaptotagmin 16)
